negative regulation of DNA-templated transcription, elongation
Dictyostelium discoideum, Gene Ontology annotations

Any process that stops, prevents, or reduces the frequency, rate or extent of transcription elongation, the extension of an RNA molecule after transcription initiation and promoter clearance by the addition of ribonucleotides catalyzed by a DNA-dependent RNA polymerase.

Identifier: GO:0032785
Synonyms: negative regulation of DNA-dependent transcription, elongation; negative regulation of transcription elongation, DNA-dependent
Parent terms: is a regulation of DNA-templated transcription elongation; is a negative regulation of DNA-templated transcription
Regulates: negatively regulates DNA-templated transcription elongation
Child terms with annotated genes: negative regulation of transcription elongation by RNA polymerase II (2)
Aspect: biological process
Evidence codes: IBA biological aspect of ancestor

Genes annotated directly (1):
- DDB_G0277543 (CCCH-type zinc finger-containing protein): involved in, IBA

Further genes annotated to more specific terms (2):
DDB_G0268678, DDB_G0284195
